SLC6A17
Homo sapiens, miEAA, miRTarBase mature

microRNAs (43):
- hsa-miR-1236-5p
- hsa-miR-128-3p
- hsa-miR-1321
- hsa-miR-185-5p
- hsa-miR-216a-3p
- hsa-miR-27a-3p
- hsa-miR-27b-3p
- hsa-miR-3180-5p
- hsa-miR-3681-3p
- hsa-miR-3689d
- hsa-miR-4267
- hsa-miR-4270
- hsa-miR-4286
- hsa-miR-4306
- hsa-miR-4433a-5p
- hsa-miR-4441
- hsa-miR-4510
- hsa-miR-4644
- hsa-miR-4697-3p
- hsa-miR-4739
- hsa-miR-4756-5p
- hsa-miR-4765
- hsa-miR-513a-5p
- hsa-miR-6127
- hsa-miR-6129
- hsa-miR-6130
- hsa-miR-6133
- hsa-miR-627-3p
- hsa-miR-6512-3p
- hsa-miR-6720-5p
- hsa-miR-6731-5p
- hsa-miR-6754-5p
- hsa-miR-6758-5p
- hsa-miR-6760-5p
- hsa-miR-6793-3p
- hsa-miR-6799-5p
- hsa-miR-6851-5p
- hsa-miR-6856-5p
- hsa-miR-6873-5p
- hsa-miR-7151-3p
- hsa-miR-7151-5p
- hsa-miR-7854-3p
- hsa-miR-8085
